Compounds and their targets, Probes & Drugs
Organism: Homo sapiens

PD092592: ADORA3 (cellular pActivity 6.28); ADORA2A (cellular pActivity 5.0); ADORA1 (cellular pActivity 4.93)
PD179748: ADORA3 (cellular pActivity 6.29); ADORA2A (cellular pActivity 6.43); ADORA1 (cellular pActivity 6.71)
PD179629: ADORA3 (cellular pActivity 6.31)
PD186760: ADORA3 (cellular pActivity 6.35); ADORA2A (cellular pActivity 6.8); ADORA1 (cellular pActivity 7.83)
PD179507: ADORA3 (cellular pActivity 6.43)
PD180670: ADORA3 (cellular pActivity 6.44)
PD180350: ADORA3 (cellular pActivity 6.46)
PD059384: ADORA3 (cellular pActivity 6.52)
PD241844: ADORA3 (cellular pActivity 6.52); ADORA2A (cellular pActivity 5.6)
PD186764: ADORA3 (cellular pActivity 6.57); ADORA2A (cellular pActivity 6.42); ADORA1 (cellular pActivity 7.96)
PD182460: ADORA3 (cellular pActivity 6.58); ADORA2A (cellular pActivity 6.72); ADORA1 (cellular pActivity 8.07)
PD180669: ADORA3 (cellular pActivity 6.67)
PD089873: ADORA3 (cellular pActivity 6.68); ADORA2A (cellular pActivity 5.83); ADORA1 (cellular pActivity 6.04)
LUF-5957: ADORA3 (cellular pActivity 6.7); ADORA2A (cellular pActivity 6.93); ADORA1 (cellular pActivity 7.73)
PD180358: ADORA3 (cellular pActivity 6.74)
PD180179: ADORA3 (cellular pActivity 6.78)
PD182248: ADORA3 (cellular pActivity 6.78)
LUF-5767: ADORA3 (cellular pActivity 6.83); ADORA2A (cellular pActivity 6.05); ADORA1 (cellular pActivity 8.65)
PD179793: ADORA3 (cellular pActivity 6.85); ADORA2A (cellular pActivity 6.6); ADORA1 (cellular pActivity 6.68)
PD179169: ADORA3 (cellular pActivity 6.96)
PD217716: ADORA3 (cellular pActivity 7.0); ADORA2A (cellular pActivity 6.52); ADORA1 (cellular pActivity 5.89)
PD179631: ADORA3 (cellular pActivity 7.12)
PD180361: ADORA3 (cellular pActivity 7.13)
PD180192: ADORA3 (cellular pActivity 7.16); ADORA2A (cellular pActivity 6.94); ADORA1 (cellular pActivity 8.6)
PD180178: ADORA3 (cellular pActivity 7.17)
VUF-8504: ADORA3 (cellular pActivity 7.21)
PD180268: ADORA3 (cellular pActivity 7.22)
PD242310: ADORA3 (cellular pActivity 7.57)
PD183373: ADORA3 (cellular pActivity 7.77); ADORA2A (cellular pActivity 6.78); ADORA1 (cellular pActivity 8.36)
PD180735: ADORA3 (cellular pActivity 8.03); ADORA2A (cellular pActivity 6.54); ADORA1 (cellular pActivity 8.4)
MRS 1334: ADORA3 (cellular pActivity 8.08)
PD241355: ADORA3 (cellular pActivity 9.1)
PD135432: ADORA3 (covalent)
PD135433: ADORA3 (covalent)
PD135434: ADORA3 (covalent)
PD168753: ADORA3 (covalent)
PD168754: ADORA3 (covalent)
PD168750: ADORA3 (covalent; biochemical pActivity 6.77; cellular pActivity 7.4); ADORA2A (cellular pActivity 5.9); ADORA1 (cellular pActivity 6.1)
PD168747: ADORA3 (covalent; cellular pActivity 6.4)
PD168744: ADORA3 (covalent; cellular pActivity 6.7)
